Disease: CINCA syndrome
Species: Drosophila melanogaster
Database: Alliance of Genome Resources disease annotations
Description: An autoimmune disease characterized by neonatal onset of cutaneous symptoms, chronic meningitis, and joint manifestations with recurrent fever and inflammation that has material basis in heterozygous mutation in the NLRP3 gene on chromosome 1q.
Identifier: DOID:0090029
Synonyms: CAPS3; chronic infantile neurological cutaneous and articular syndrome; chronic infantile neurological cutaneous articular syndrome; chronic infantile neurologic cutaneous and articular syndrome; chronic neurologic cutaneous and articular syndrome; CINCA
Parent terms: is a autosomal dominant disease; is a autoimmune disease; is a Cryopyrin-Associated Periodic Syndromes
Evidence codes: IEA electronic annotation

Associated genes (1):
- CG8197 (uncharacterized protein): implicated via orthology, IEA based on NLRP3 (Hsa)
